Organism: Mus musculus
Source: Mouse Genome Informatics, Mammalian Phenotype annotations of single-gene genotypes

Genes whose perturbation gives this phenotype (15):
- Adrm1 (adhesion regulating molecule 1 26S proteasome ubiquitin receptor): Adrm1<Gt(OST128063)Lex>/Adrm1<Gt(OST128063)Lex> PMID:21048919
- Cort (cortistatin): Cort<tm1Ldl>/Cort<tm1Ldl> PMID:21971153
- Cpe (carboxypeptidase E): Cpe<fat>/Cpe<fat> PMID:9144234
- Fgf21 (fibroblast growth factor 21): Fgf21<tm1Fdl>/Fgf21<tm1Fdl> PMID:22374976
- Foxa1 (forkhead box A1): Foxa1<tm1Stf>/Foxa1<tm1Stf> PMID:10468578
- Ggt1 (gamma-glutamyltransferase 1): Ggt1<tm1Zuk>/Ggt1<tm1Zuk> PMID:11089562
- Ghr (growth hormone receptor): Ghr<tm1Arge>/Ghr<tm1Arge> PMID:11133160; Ghr<tm1Jjk>/Ghr<tm1Jjk> PMID:19884384; Ghr<tm1Jjk>/Ghr<tm1Jjk> PMID:9371826; 1 more
- Hnf1a (HNF1 homeobox A): Hnf1a<tm1.1Ylee>/Hnf1a<tm1.1Ylee> PMID:9566924
- Htr2c (5-hydroxytryptamine (serotonin) receptor 2C): Htr2c<tm1Knk>/Y PMID:19036977
- Igf1 (insulin-like growth factor 1): Igf1<tm1.1Dlr>/Igf1<tm1.1Dlr> PMID:10537147; Igf1<tm1Arge>/Igf1<tm1Arge> PMID:11133160
- Lmna (lamin A): Lmna<tm1.1Otin>/Lmna<tm1.1Otin> PMID:22030750
- Mex3c (mex3 RNA binding family member C): Mex3c<Gt(DD0642)Wtsi>/Mex3c<Gt(DD0642)Wtsi> PMID:22357625
- Sst (somatostatin): Sst<tm1Ute>/Sst<tm1Ute> PMID:11430867
- Stat5b (signal transducer and activator of transcription 5B): Stat5b<tm1Hwd>/Stat5b<tm1Hwd> PMID:9207075
- Zmpste24 (zinc metallopeptidase, STE24): Zmpste24<tm1Otin>/Zmpste24<tm1Otin> PMID:20805469

Phenotype: increased circulating growth hormone level
greater than the expected blood concentration of the hormone that promotes body growth, fat mobilization, and inhibition of glucose utilization
Identifier: MP:0005123
Parent terms: is a increased circulating pituitary hormone level; is a increased growth hormone level
